ZNF630 (zinc finger protein 630)
Homo sapiens, ChEA3 tissue library, pancreas

Content: genes co-expressed with the factor in samples of this tissue

Co-expressed genes (300):
DPH5, TMEM186, C11orf65, EIF2B3, ZMYND12, SUGT1, EEF1AKMT1, NDUFAF1, PARK7, DTWD1, TAF12, MISFA, APIP, METTL18, CFAP68, GEMIN2, MRPS31, IFTAP, ELP4, LYRM7, SENP8, ARV1, TSLIG1, IFT38, NTPCR,
CDADC1, RP11-14C10.2, ATP1B4, CAMTA1, MRPS14, HSD17B7, MED6, FAM227B, NUDT7, AMN1, FLG2, RP3-476K8.4, ACAT1, PEX11B, NDUFA9, PTPN20, BORCS5, DET1, DNAJC24, RPL17P43, RP11-624L12.1, SNAPC5, CMC2, TMEM68, C1orf50,
LYSET, DLEU1, CCDC32, RABIF, TAS2R14, ATP5PB, ARG2, GPR61, WASHC3, RP11-215A21.2, RPS3AP47, ZNF684, ATPAF1, RPL23AP8, PUS3, RP11-92K2.2, ACTR10, EMG1, KBTBD3, TRAPPC4, GPR19, RP11-458I7.1, CLYBL, SLC25A21, MRPL48,
DHRS4L2, SRR, PPA1, CFAP300, C14orf119, CZIB, MICOS10, RPL23AP65, SFR1, FDXACB1, ARL14EP, ZNF583, PTGR2, POP5, C16orf95, RP4-612B15.2, ANKRD13C-DT, BBIP1, ACTR6, PTCD2, RP11-592N21.1, VPS29, RPL5P8, MRPS21, RPL26P37,
VDAC1P4, RP11-36C20.1, ZNF843, HAX1, RPL17P41, RMND1, SKIC8, RP11-327P2.7, ZCWPW2, RP11-160H12.3, MAPDA, VCF2, DDX25, IMMP1L, NDUFA12, GLOD4, OR4F13P, RPL17P50, RPL5P10, HRG, PKD2L2, RP11-244J10.1, MPHOSPH6, RPL12P8, PDCD5P1,
ZNF485, BCAS2, PIERCE2, ATP5MC1P7, MAGOHB, CSTF3, RP11-325E5.4, AP002381.2, RPL36AL, CTD-2290C23.2, PIPSL, RP11-45P15.2, LYRM1, DHRS4L1, MTFMT, FRA10AC1, NSUN6, RPL17P26, PSTK, RPL5P15, CTC-425K20.1, GGPS1, HOMEZ, ST7L, B3GNT4,
RPL23AP58, IFT43, WASHC2EP, NARS2, RPL5P12, ATOH7, RP11-25H11.1, RTCA, GPN3, AC111155.1, BMS1P15, SLC5A2, PTMAP5, HMGB1P13, RPL5P27, ETFRF1, RPL17, RP11-405L18.4, RPL21P50, TAT, TATDN3, RNLS, NSL1, RP11-20O24.4, LYPLAL1,
BTF3P14, RPS13P2, TGDS, RPS3P6, LDHC, SDHC, COX4I1P1, HSPE1P8, RP11-570G20.1, ACYP1, HMGB1P30, NSUN4, TPTE2P1, AC017079.4, COQ5, PRR23C, CNIH3, MPC2, RPL17P44, TMEM35B, RPL5P22, MED31, RP11-140L24.3, COX16, VPS45,
RP11-983G14.3, MTIF3, RP11-203F10.6, C1orf56, NOTO, RPAIN, RP3-445O10.1, SMIM12, RP11-849H4.2, FAM9C, RPL21P112, FAUP1, RP11-389O22.5, RPL17P49, RPL34P23, ITGAE, TOMM20L, GON7, NSMCE1, RPL21P132, CINP, H3P36, RBKS, LLPH, C10orf143,
LAMTOR5, CHURC1, ISCA2, TXNDC17, RP11-114H7.1, MGST3, HSPE1P1, SRP54-AS1, FSAF1, TMEM126B, RPL5P6, ADRA1A, RPS10P14, CTD-2312P21.1, ZNF23, RP11-57G10.1, RP11-266L9.4, NDUFS5, RP11-383G10.3, RP11-466F5.6, RP11-134G8.6, RPL34P1, FPGT, SPRYD7, NUDT17,
FSD2, PIGBOS1, RPL5P33, RPL5P28, TIPIN, RPL21, RPS3AP12, COQ10A, CFDP1, RP11-382N13.1, AC009245.3, RPL5P5, ADAM29, PFDN5, EXOSC1, UFC1, ZNF22, UQCRH, RPS19P3, TMCO1, ALKBH3, RP11-290O12.1, RP11-466F5.3, OR7E47P, RPL9P3,
TMEM258, DNAJC28, PDCD6IPP2, RXYLT1, RP11-314A20.1, RP4-673D20.3, RP11-465N4.2, RPL5P7, CEP41, HDIP1, TMPRSS11BNL, GSTO3P, CENPS, NR1I3, RBM34, PRAMEF1, RPL12P35, RP11-390M11.1, RPS26P28, DERL2, FAM161B, DEPDC4, VENTXP4, RP4-612B18.1, HIGD2B
